Cell type: Oligodendrocyte precursor cell, Brain, Glioma
Species: Homo sapiens
Database: CellMarker 2.0
Cell Ontology: CL:0002453
Papers: Oncogenic State and Cell Identity Combinatorially Dictate the Susceptibility of Cells within Glioma Development Hierarchy to IGF1R Targeting. Advanced science (Weinheim, Baden-Wurttemberg, Germany) 2020 (PMID 33173731)
Tissue: Brain
Condition: Glioma

Marker genes (3):
- OLIG2 (oligodendrocyte transcription factor 2): experiment (PMID 33173731)
- PDGFRα: experiment (PMID 33173731)
- SOX10 (SRY-box transcription factor 10): experiment (PMID 33173731)
